Autosomal dominant Emery-Dreifuss muscular dystrophy ORPHA:98853
Homo sapiens, Enrichr library Orphanet Augmented 2021

Set type: genes associated with a disease
Resource: http://www.orphadata.org/

Genes (104):
EMP1 RBMS3 ECE1 UTRN SYNE1 FBXO32 GOLGB1 C1R ZBTB38 COL6A2 SNTB2 MAML2 ARHGAP31 PTPRM FBLN5 TMEM43 CCDC80 PAM MCC SLC12A4 IGFBP3 RIN2 MBTPS1 MVP ITPRIPL2
IQGAP1 ATXN1 INPP4B PRSS23 NT5E MON2 HIVEP2 KLF6 AHR LPP SNED1 THBS1 SPTAN1 AKAP13 ATP10D LTBP2 ABI3BP COL5A3 OSMR NPHP3 GARRE1 TGFBR3 SYNE2 FNDC3B MBNL2
NTN4 BMPR2 DCN BLTP1 MYH9 FYCO1 LMNA NBR1 SPTBN1 CFH CD59 LAMA4 LTBP3 AHNAK MACF1 DOCK9 ATP2B4 SLFN5 USP53 CCSER2 PLAC9 ASH1L H6PD PHLDB2 VPS13D
ZBTB4 LRP10 FOSL2 MYOF ITGA1 TGFBR2 IL6ST RNF19A CAPN2 CAST LAMA2 GLG1 EPG5 OPTN HEG1 CLIP1 ZBTB20 SVIL ZNFX1 CRIM1 TOM1L2 ARID5B PLA2R1 HIPK3 RNF213
PLEC CLIP4 CALCOCO1 JAK1
